# Breast_Chen10_10genes_Temsirolimus

Organism: Homo sapiens
Source: GeneSigDB
Tissue: Breast
Study organism: Human
Platform: affy_U133A
Source paper: PMID 20508912, TABLEa-21

Ten genes that showed the highest positive correlation with rapamycin
 activity are listed in order of their p values. (Temsirolimus)

Genes (7):
- ATP8A2 (ATPase phospholipid transporting 8A2)
- NREP (neuronal regeneration related protein)
- NEK11 (NIMA related kinase 11)
- CXCL12 (C-X-C motif chemokine ligand 12)
- CYFIP2 (cytoplasmic FMR1 interacting protein 2)
- SOX1 (SRY-box transcription factor 1)
- CDKN1B (cyclin dependent kinase inhibitor 1B)
